# detection of virus

Organism: Rattus norvegicus
Source: Gene Ontology annotations
Aspect: biological process
Evidence codes: IBA biological aspect of ancestor; IEA electronic annotation; ISO sequence orthology

The series of events in which a stimulus from a virus is received and converted into a molecular signal.

Genes annotated directly (3):
- Ncr1 (natural cytotoxicity triggering receptor 1): acts upstream of or within, ISO
- Zcchc3 (zinc finger CCHC-type containing 3): involved in, IBA; IEA; ISO
- Rig1 (RNA sensor RIG-1): involved in, IEA; ISO

Identifier: GO:0009597
Parent terms: is a response to virus
